Organism: Homo sapiens
Source: Harmonizome dataset Pathway Commons Protein-Protein Interactions
Set type: interacting protein
Association: protein-protein associations from low-throughput or high-throughput protein-protein interaction data
Measurement: association by data aggregation

Genes (1511):
SF3A1, FKBP10, ANXA7, ATP1A1, MED12, FLOT1, RPS27, STK3, CUL5, TBC1D15, HNRNPH2, SERPINB3, ACTB, HDAC1, EEF1A1P5, ZNF207, SPEN, ALDH2, SNRNP200, ARAP1, TFRC, ACTR2, PRKDC, SLC25A5, LRRC59,
PSD4, MDN1, GARS1, ARF4, STIP1, GTF3C5, MCM5, CCT8, HSPA1B, SIPA1L2, ANXA3, ACOX1, GIGYF1, TUBB6, PICALM, C18orf32, IDI1, RPS4Y1, KRT10, FKBP4, KRT14, COPS5, IGF2BP3, MYO3B, RPL10L,
SF3B1, MCM6, KRT16, LAD1, XPNPEP3, RECQL4, PEBP1, DNTTIP1, TOR1B, VAT1, DDX42, RAB11FIP5, TUBB, PDCD5, DDX1, GLUD2, H2BC13, HERC2, HNRNPUL1, RNH1, G3BP1, AP2A2, RAN, NOP56, COPG1,
STRAP, RPL10, KRT13, TRAP1, HNRNPH3, OGT, MRPS11, PABPC4, PRKCSH, ACTN1, NRIP1, LYAR, TPM4, SYNCRIP, RPL7L1, RPL18A, ENO1, KRT80, PABPC1, CARM1, TYMS, SNRPA1, CNN3, SSR4, GNAI3,
GUCY2F, XRCC5, PABPC3, RAB11A, HSP90AB2P, EPDR1, ANP32B, CD44, SARS1, MYH10, SNU13, TTN, PMVK, ANKHD1, SAFB, PRDX4, PPP2CB, ATP5MG, AHCY, POFUT1, SNRPF, MED27, MTPN, TXN2, RPS24,
SFPQ, TPM3, H2BC21, EIF3F, SPRR1B, ABCE1, ACACB, NUP188, ARHGEF1, YARS1, VDAC1, NBR1, G3BP2, CMBL, ANXA2, KATNAL2, ANXA1, PAFAH1B2, VASP, ZNF326, GNB2, PSMC1, HIBCH, HCFC1, APMAP,
TUBB4B, POLR2E, DOK7, ETFA, EIF4H, ASB2, CUL3, PSMB2, MCM4, RBM10, FLNA, PSME3, SCN1A, ACAD9, ACTBL2, PGM2, IGHG2, PGAM1, SCRIB, CCT7, DSG4, EMD, RBM12, AGL, RBBP4,
CCT3, XPO5, ATG16L1, ATP5F1C, RPL6, HTATSF1, POLDIP2, HNRNPA3, CLTC, IARS1, PAICS, WDR18, SFN, KCNH2, LMNA, CUL1, CSNK1A1, SSB, RPL27, DHX16, TGM3, SUGP2, AGFG1, ERO1A, ESYT1,
GSPT1, ANAPC1, S100A10, CAPZB, PELP1, TOGARAM1, SAFB2, HNRNPA2B1, IDH1, BTF3, F8, PKP3, PDIA3, EWSR1, EXOSC9, VCP, CTPS1, WDR77, UBA52, GANAB, PSMC5, SLC2A1, KRI1, ATG4B, MED24,
AKR1C1, HAT1, PC, PPIB, CLIC5, JUN, AP2S1, SRSF1, PSMD11, KRT78, PSMD2, PRPF6, EPS15L1, SLIRP, RPL13AP3, SF3A3, ILF3, SRSF7, CDK2, ESD, GRWD1, ITGAV, SERBP1, GPC4, AP2A1,
KRT5, DPF2, RBM7, MTREX, S100A7, RPS5, PRMT1, PSPC1, SLC25A6, MAP7, YWHAB, CCT4, CRKL, TIMM9, GOLGA7, GPC6, CAT, HAUS6, COPA, MRPL44, XRN2, ZC3HAV1, RUVBL2, GNB1, FLOT2,
SQOR, MMP2, UQCRC1, NUDT16L1, RPL12, EEF1A2, DHX15, CTNND1, U2SURP, RPS14, RPLP2, NAA38, ESR1, CUL4B, ALDOC, FERMT2, HBZ, TRIM28, TERF2, LDHA, INPP4B, TRIM24, PRKAG1, ZW10, OAT,
HACD3, RNMT, SRRM2, POLR2A, ACAD11, PPP1CA, PABPN1, RBM43, RUVBL1, FASTKD5, TUBB3, ITGA2, VPS26A, CELF2, RBM34, TUBB4A, RPL4, NAP1L1, HNRNPA1, IKBKB, PRKRA, OTUB1, STXBP3, LLGL1, RPL11,
MPP1, ALDH3A2, CKAP5, DCPH1, SRSF3, RBM22, GTF3C3, APOBEC3C, MAPRE1, SQSTM1, BRD8, CFL1, HEATR1, GFAP, SNRPD1, RPL23, YBX3, CPSF6, EEF1E1, MAP1B, DDX3X, BAG2, ACSM3, VDAC3, R3HCC1,
RPS17, LRRK2, NAXE, RPL35, C8orf33, S100A11, RPL34, KRT6B, DNAJA2, NEDD4, H4C6, FAM91A1, RPL18, BEND5, NAPA, RPS16, TIAL1, RPL5, RAB33B, VPS35, MRPL12, MRTO4, RFC5, SRSF4, NEK6,
RAB35, RRP1, PDCD6IP, TSR2, TXNDC12, PUS1, RPL19, GART, LYPLA2, MYBBP1A, MRPS22, CACYBP, STOM, PTPN1, H2AZ2, RPS6, ESR2, KRT2, HK1, UNC80, HBA2, UCHL5, MYO18A, GOLGA3, ARF1,
BROX, TXNDC5, GMDS, ZNF638, POLR1C, HSD17B4, U2AF1, ILF2, CDSN, HMGB2, AMPD1, SLC25A1, MRPS5, IGKV1-5, ARL2, DDOST, GRB2, CPSF7, RPS20, YWHAE, CCT6A, DNAJC7, RBM15B, NUP88, DENND3,
CBR3, RAC1, PPIH, LMNB1, PES1, NAP1L4, HUWE1, CLINT1, TTBK2, IQGAP2, PTGES3, PPP1CC, SMARCC2, KRT35, SNAP29, HEBP2, EFTUD2, NUDT1, BYSL, SRPX, MAGEA11, DYNC1H1, TCP1, PYGL, PDLIM5,
RANBP1, CLIC2, HEXA, RPS23, RHOC, LIN7A, ERP29, BCAP31, MED4, RPL22, HSPA1L, ARPC3, EPRS1, RAB10, ACOT13, POLR1A, RPS7, LONP1, CNDP2, PABPC1L, CGN, HLA-B, RPL7, ATXN2L, AK2,
CS, SNRPC, PFDN2, RANBP2, COA6, PPID, EIF3B, VCAM1, PPP2R2B, FAU, FIS1, PRKCB, CWC15, CTNNB1, ACTR3, PSMA3, HNRNPA0, FNIP1, PSMA2, BRIX1, TRIM45, H1-10, NCOA5, HIP1, P3H1,
EIF2AK2, NME2, YES1, DKC1, WDR5, PCBD1, DDX21, CKAP4, PRKCI, KRT18, UBE2N, NLRX1, HNRNPM, CPAP, RPL23A, RAB39A, DHX8, FARSB, PRPF19, EPB41, NCOA7, PRPF31, LGALS7B, LUC7L2, LAS1L,
CAPZA1, EEF1G, FANCG, UQCRC2, AGO3, DDX20, MYL4, MYL12B, CDC42, CYP4Z2P, SSR1, CAP1, RBM39, EIF2S3, CBX3, GLRX3, MAP7D1, ATF2, TUBB1, AKAP9, TSR1, TECR, RBM3, SNRPD2, MOGS,
IPO4, MRPS34, RPL7A, KRT9, GRPEL1, SND1, YTHDF2, EXOSC1, HPRT1, SAR1B, PDHA1, ATG4A, IMPDH2, DLST, PTGES2, RPL14, IMMT, SRSF5, ATP2A2, EIF5B, YWHAQ, PRPF39, GDI2, SEC23A, RPLP0,
FTSJ3, DSP, SMN2, RPA1, PRH2, GSTP1, PPP1CB, HSPD1, TGM2, IQGAP1, SNRNP70, LSM12, MSH6, GTF3C4, STX4, TEFM, VCL, PFN1, EIF3C, GAR1, TFG, RPS9, MYLK2, PNP, RPTN,
PRPS2, DNAJB1, PHGDH, NXF1, ABAT, DNAJA3, ATP2A3, YAE1, PRDX1, CSE1L, RBM4B, GNB3, RPS15A, TUBA4A, AARS1, VIM, KYNU, CLTCL1, YWHAZ, PTPN11, APRT, SERPINB13, HADHB, TUBA1B, SMC1A,
RPS27L, CSNK2A1, SRRT, DAGLB, CDC73, SKA2, NECAP2, SEPTIN9, ENO2, RPL3L, CBS, EEF2, VPS45, EXOSC4, HSPA4, TUFM, DAZAP1, SRI, PACS1, MYO1C, PRKAA1, PDIA6, GMPS, TF, DDX50,
KRT27, SLC25A12, RAB1A, RFC1, XPO1, CORO1B, TMC1, SPNS1, DLAT, TUBA1A, FMR1, MACROD1, DIMT1, KNDC1, KRT7, BCL2L2-PABPN1, BCKDHA, SHMT2, CAD, H1-2, EXOSC10, PDHB, RPF2, RPS15, GYS1,
DNAJA1, RPL13, LCP1, ATG3, PSMB3, H1-4, DDB1, HMGB1, TBC1D2B, S100A16, SEC24A, PSMG2, KRT19, PRPF8, UBR4, SERPINH1, CHTOP, WBP2, TIA1, SEC24B, TRIM25, PLS3, FLNB, NUP214, HDAC5,
ITGA4, PGAM5, SEPTIN7, STAT1, ATIC, DES, NUDC, TCOF1, RAB14, RPL26, H2BC12L, CKB, DOCK7, PCM1, NUP205, UBC, PSMD6, PAFAH1B3, DBN1, COMT, IRGQ, SNRPB, PARP1, RPL24, TRAPPC3,
EIF5, ACO2, AGO2, RBM12B, DHX57, BOLA2, SART3, GABARAPL2, NUMA1, STAT5B, DYNC1LI1, ANAPC5, RPL17, MRPL13, MAP1LC3B, UBE2NL, PRSS1, DARS1, PPP2R1A, ABCF1, RAB15, MAP1LC3A, KEAP1, THOC6, SIK2,
RPL27A, EEF1D, ARMCX3, SSBP1, PPP2R1B, MED1, MKI67, RCC1, HDHD5, NOM1, ANP32A, GALK1, MSN, SHMT1, RPS11, EIF6, PSMD9, COXFA4, COLGALT1, MCM3, CYCS, P4HA2, DHX9, GPI, CDK4,
TUBA1C, MRPS14, GTF3C1, TMEM160, TUBB2A, NEK9, HSPA5, RPS25, PSMD1, PHF5A, CDC5L, GABARAPL1, CCDC106, BZW2, DNMT1, AZGP1, NHERF1, RBM47, NSDHL, PKP1, MRPS9, EXOSC2, PDIA4, SYNE1, KRT24,
SDHA, PSMB6, NAPG, DDX17, FKBP1A, EPN1, EBNA1BP2, EXOSC3, HNRNPDL, ITGB4, HNRNPL, NDUFA9, IQSEC1, TMPO, PCCB, GOT1, PSMA4, DNAJC10, STK4, CYP2C8, NKRF, DCUN1D1, CLU, KLHL12, BZW1,
SIPA1, QARS, GNL3, NUSAP1, RBM15, WDFY3, SF3B4, PHB2, RPL32, THOC2, SEC24C, SERPINB4, ITGA5, RSL1D1, ERH, RRP12, HBG1, RAB3GAP2, HSPA8, UBA5, ATP1A2, CUL2, PSMD12, RPL21, PLEC,
MRPS6, SEC61A1, PDCD10, MAP4, FERMT3, NEK1, CALM1, MCCC1, ZCCHC8, U2AF2, SMARCA4, SUMO4, PLRG1, PTCD3, PSMC3, MRPS31, CLIC1, ZNFX1, USP39, SRSF11, HP1BP3, EIF5A2, RBMX, LRRC1, TMED10,
PFN2, SYNGAP1, CYC1, FLG2, PRPF4, HADHA, PPP2R5E, H2AX, NAA15, BCAS2, DLD, SAR1A, ACLY, POF1B, RBM28, ACAA1, CORO1C, WDR1, HCFC2, KRT6C, SET, ACTA2, PKM, TARDBP, ALYREF,
HR, H2AC4, BAG6, CTSH, FEN1, EPPK1, MTHFD1L, ASNS, TAF15, CCT5, PCBP1, DNM1L, RMDN1, WDR36, ZNF510, CPNE1, RPL28, APEX1, SEC31A, FOXK2, SMAP2, TENM3, AIMP2, SRSF2, ALB,
MYCBP2, COPG2, PPT1, DDX27, HYOU1, HMGA1, AFDN, NDUFS1, HSPB1, SEPTIN2, RASSF1, ARF5, SUPT5H, HNRNPC, RBMXL2, AAMP, RPN1, SUPT16H, PSMD3, RCBTB1, PRXL2A, FDFT1, MRPL45, SNRPG, MYDGF,
LYPLA1, ITGB1, SLC3A2, RBM25, FUS, TOP1, RPS19, MAPK1, KRT6A, ELAVL1, PDCD6, TNRC6B, VSIG8, SERTAD4, H1-0, EIF2S2, NOP58, SLC16A1, CDC16, NDUFA5, DDX39B, LETM2, GTF2I, GMPPA, HSPA7,
HNRNPUL2, MRPS27, SMARCA5, HSPA6, ATP6V1B2, TNFRSF1A, MAP1S, NME1, RNPS1, MTHFD1, ECH1, ILK, KRT75, SLC25A3, SNAP23, SFXN1, HSDL2, SPTBN1, PPP3CB, ANXA4, P4HB, RPL35A, CDK5, SRP14, OXSR1,
SEC23B, CALR, GNL2, PCBP2, RAB7A, EPS15, RPS4X, DOK1, SEC61B, ATP5PO, RCN2, PBRM1, RPS18, FLNC, EIF4G3, CPS1, S100A4, VTN, TIMM44, NIPSNAP2, ITSN2, ATP5F1B, TSLIG3A, PSMA6, TOP2A,
RAE1, RPS3, ZC3HAV1L, AHSG, YLPM1, RPA2, EIF4A3, IGF2BP2, RPL38, RPS26, SRM, PCCA, SF3B3, KRT1, OPA1, SMARCB1, RACK1, EPB41L5, NFKB1, ARF6, SGO2, CDCA4, IQCB1, HNRNPD, TKT,
HNRNPK, CSTA, SUB1, PGK1, AHSA1, NRF1, GSTO1, PDXK, RPL31, CPT1A, FSCN1, NHP2, HSPA4L, ECPAS, GM2A, UBE2L3, TACSTD2, MRPS2, GTPBP4, RASSF5, SOD2, KRT33B, DDX47, TNPO2, FLG,
CSNK2B, GRSF1, HSP90AA1, CWC27, YWHAH, RPL36AL, RPS6KC1, ALDH9A1, PHB1, MCCC2, MYL6, SLC25A13, LTV1, GSN, LNPEP, KPNA2, PIP, TPM1, POLR2C, YWHAG, PURA, HNRNPF, PCNA, RTN4, CSNK1A1L,
LRRC15, FN1, MRPS21, PKLR, ATP6V1G2, RMDN3, TXN, ZC3H4, RRS1, TTLL12, SNRNP27, MACF1, SAMHD1, NDUFS3, RRBP1, TMX1, RPL26L1, PRKCZ, LSM2, NUDT21, KRT71, RAP2B, CNN1, RPL36, MDM2,
CNBP, PLOD1, VPS28, MED16, ACTN4, TLN1, SMCHD1, HSP90AB1, MIF, HSPG2, AP2B1, PRPF40A, SNRPA, PLOD3, DTD1, PGAM2, CIZ1, KRT32, UGDH, ACTN3, KARS1, WDR11, DUT, AIFM1, PAIP2,
PPP2CA, SSRP1, QKI, DDX24, KHSRP, PPIF, DDX6, YBX1, KBTBD6, RBBP6, NAT10, SRSF9, RFC2, ARCN1, MCM2, RNASET2, LGMN, KRT17, PCK2, MOV10, PPA1, GGH, RFC4, LASP1, PSMB1,
GLB1, MYO1B, PREPL, ATP5F1A, CTSA, EIF4A1, RPL15, WDR62, NUP155, CPSF1, FOXK1, SLK, USP15, ACTC1, PWP1, MARK2, PSMB5, CUL9, FASN, PSMA5, AGO1, PSME1, PABPC5, RPL30, PCMT1,
HSPH1, CAPRIN1, TARS1, MRPS23, EIF3K, NCOA3, MSI2, ACACA, HNRNPH1, SNRPD3, TALDO1, AP2M1, EIF5A, C1QBP, SKA3, RCC2, TUT4, G6PD, NUP210, ACAT1, BASP1, DDX41, AAK1, MATR3, NONO,
PFKL, ARPC2, TOR1A, ATG2A, RPLP1, NDUFV2, PEF1, ALDH1B1, QPCT, ARPC4, RPL29, NIPSNAP1, TK1, MED13, NCBP1, PROSER2, ERLIN2, EEF1A1, RSU1, CSNK2A2, PPP2R2D, PYCR2, KIDINS220, CLCF1, KHDRBS1,
EEF1B2, HNRNPU, DCD, RPS13, S100A9, DGAT2L7P, NUFIP2, SRSF10, LRRC47, DDX18, SLC7A6, CCT2, RAP1B, SKA1, COPB2, HEATR4, IDH2, IGF2R, MTA2, SRP9, ATG7, TRIM21, ANKFY1, TAGLN2, DHX29,
VAPA, FAM120A, GOLGA4, COPB1, APOE, GCN1, DDX5, CTSD, MAP1A, UBE2M, RAP2C, NOP2, CTTN, APOBEC3B, DAP3, MAPK3, KRT31, TTC9C, CHM, MPP2, IRS4, DDX39A, CCAR1, MIDEAS, SNRPE,
GLO1, CNOT1, CIRBP, PI4KA, LRBA, FH, GLS, MTAP, SEC22B, LARP1, MED23, DLGAP4, STON2, TGM1, EDC4, ACADVL, RPL8, CANX, CLNS1A, H1-5, TRIM41, VDAC2, SUMO1, H2BC11, TIMM50,
IGHM, ANK2, BAG4, CALML5, SIN3A, GSTK1, DHX30, PTBP1, RTRAF, MED17, NME2P1, CDIPT, GP1BB, STBD1, PSMC6, YTHDC2, SMTN, PSMB4, PRPH, IGF2BP1, GABARAP, PSMD13, RPS8, SDHB, PSMC4,
BLVRB, ST13, CHD4, CAND1, LANCL1, MDH2, BICD1, HNRNPCL1, RO60, RPL13A, PYGB, TPI1, DSC2, RPS2, HSP90AA2P, FIP1L1, NARS1, KRT85, COPE, FUBP1, TUBB2B, PPP4C, GNB1L, PIK3R4, ALDH18A1,
KRT4, RTCB, WDR48, XRCC6, WDR45B, RPL37A, GLUD1, SUMF2, KRT81, HK2, F7, GAPDH, PFKP, TEX10, HSPA9, H2AC1, RAB2A, S100A2, MAP3K13, NIP7, PDAP1, PRDX2, BMP2K, KRT82, PRMT5,
NDUFA2, HSPE1, SMC4, NBPF8, MRPL43, PPIA, AHNAK, NPM1, DIAPH1, ARHGAP1, CLASP2, HSP90B1, NUCLEOLIN, KANK2, RAB2B, SPTAN1, ABHD10, RAB11B, DAB2, NOC3L, UBL5, RANBP6, HNRNPAB, LGALS1, RBM14,
RPS10, GALE, PSMA7, FYCO1, NPEPPS, NIF3L1, BUB3, MARCKS, UTP18, ARG1, PRKAR2A, KYAT3, IPO5, OLA1, NEDD8, ESYT2, DHX36, PSMG1, HNRNPR, PLCB3, RPL10A, MAT2A, CSTB, FLCN, MYH9,
COASY, PUF60, SEPTIN11, RALY, SCAP, MARS1, KRT76, MUC7, BSG, PRDX5, UBQLN4, RDX, RPL3, CNN2, HSD17B10, ACADM, NACA, STRBP, PRDX6, MED14, KRT77, GYG1, S100A8, ERLIN1, AP3D1,
CLTB, GLA, DNAAF4, SMARCC1, PA2G4, IPO7, ALDOA, MRPS28, KRT8, FBL, EZR, CALU, DSG1, KPNB1, RAB5C, ANXA5, LDHB, LGALS3BP, PRPF38B, JUP, TRA2A, EMG1, SERPINB2, TUBA3C, POFUT2,
RPN2, MRPS15, TFAM, KRT3, FTO, SF1, VAMP8, ZYX, PRRC2C, TPR, NSMAF

Gene list: PRDX3
peroxiredoxin 3. This gene encodes a mitochondrial protein with antioxidant function. The protein is similar to the C22 subunit of Salmonella typhimurium alkylhydroperoxide reductase, and it can rescue bacterial resistance to alkylhydroperoxide in E. coli that lack the C22 subunit. The human and mouse genes are highly conserved, and they map to the regions syntenic between mouse and human chromosomes. Sequence comparisons with recently cloned mammalian homologs suggest that these genes consist of a family that is responsible for the regulation of cellular proliferation, differentiation and antioxidant functions. This family member can protect cells from oxidative stress, and it can promote cell survival in prostate cancer. Alternative splicing of this gene results in multiple transcript variants. Related pseudogenes have been identified on chromosomes 1, 3, 13 and 22. [provided by RefSeq, Oct 2014] (NCBI Entrez Gene Database, 10935)
Link: http://www.ncbi.nlm.nih.gov/gene/10935
